Organism: Escherichia coli K-12
Source: Gene Ontology annotations
Aspect: molecular function
Evidence codes: IDA direct assay; IEA electronic annotation

Genes annotated directly (1):
- pncC (NMN aminohydrolase): enables, IDA PMID:21953451; IEA

GO term: nicotinamide-nucleotide amidase activity
Catalysis of the reaction: beta-nicotinamide D-ribonucleotide + H2O = nicotinate beta-D-ribonucleotide + NH4+.
Identifier: GO:0019159
Parent terms: is a hydrolase activity, acting on carbon-nitrogen (but not peptide) bonds, in linear amides
